# MP:0005170 cleft upper lip

Organism: Mus musculus
Source: Enrichr library MGI Mammalian Phenotype 2017
Set type: genes associated with a phenotype

Genes (20):
- Rad23b (RAD23 homolog B, nucleotide excision repair protein)
- Sox11 (SRY (sex determining region Y)-box 11)
- Tbx10 (T-box 10)
- Wnt5a (WNT family member 5A)
- Kif7 (kinesin family member 7)
- Gldc (glycine decarboxylase)
- Ndst1 (N-deacetylase/N-sulfotransferase (heparan glucosaminyl) 1)
- Ednrb (endothelin receptor type B)
- Satb2 (special AT-rich sequence binding protein 2)
- Lrp6 (low density lipoprotein receptor-related protein 6)
- Gli3 (GLI-Kruppel family member GLI3)
- Wdr19 (WD repeat domain 19)
- Rspo2 (R-spondin 2)
- Myh10 (myosin, heavy polypeptide 10, non-muscle)
- Esrp1 (epithelial splicing regulatory protein 1)
- Mks1 (MKS transition zone complex subunit 1)
- Rpgrip1l (Rpgrip1-like)
- Wnt9b (WNT family member 9B)
- Ermp1 (endoplasmic reticulum metallopeptidase 1)
- Rpl38 (ribosomal protein L38)
